Set: PMC9880519-PUL2-13-e12191-s002.xlsx-PBMCs-COVID-19-down-PAH-up-PBMC
Species: Homo sapiens
Database: Enrichr library Rummagene signatures
Study: PMC9880519
Set type: gene sets mined from supplementary tables of open-access papers
Resource: https://rummagene.com/

Labelled up (30):
CHST7, DCAF10, FBXO30, FILIP1L, GCH1, GID4, IRF2, KCTD11, KIAA0232, KMO, LYSMD2, LYST, MOB3C, MTMR3, NABP1, NOTCH2, NSUN4, P2RY13, PCMTD1, PSEN1, RAB11FIP1, RNF185, SIGLEC14, SIGLEC5, SLAMF8,
SLC25A44, STAM2, TBC1D2B, TMEM154, WSB1
